Set: PMC10338679-41419 2023 5908 MOESM11 ESM.xlsx-DEGs HER2 HR Vs TNBC-Unnamed 1 ERBB2
Species: Homo sapiens
Database: Enrichr library Rummagene kinases
Study: PMC10338679
Set type: gene sets mined from supplementary tables of open-access papers
Resource: https://rummagene.com/

Genes (1090):
A1CF, ABAT, ABCA12, ABCA13, ABCA9, ABCC8, ABHD2, ABLIM3, ACACB, ACADSB, ACBD7, ACKR2, ACOT4, ACOX2, ACSF2, ACSM3, ACSS3, ACTG2, ADAM20, ADAM21, ADAM33, ADAMTS15, ADAMTS3, ADCY1, ADCY5,
ADD2, ADGRB2, ADGRD1, ADGRG1, ADGRV1, ADRA2A, ADRB2, ADTRP, AFF3, AGBL4, AGR2, AGR3, AGTR1, AIF1L, AKR1B10, AKR1B15, AKR1C1, AKR1C2, AKR1C3, AKR1C4, AKR1E2, AKR7A2, AKR7A3, AKR7L, ALDH1A3,
ALDH8A1, AMPH, AMZ1, ANK1, ANO5, ANP32E, ANXA3, ANXA8, ANXA8L1, ANXA9, APBB2, APOBEC3B, APOBEC3D, APOBEC3F, APOBEC3G, APOBEC3H, APP, AQP3, AQP5, AR, AREG, ARHGEF4, ARSG, ART3, ASIC3,
ASPHD1, ASPN, ASTN2, ATAD3A, ATAD3B, ATAD3C, ATL2, ATP11A, ATP13A5, ATP6V1C2, ATP8A2, ATRNL1, B3GNT5, B3GNT7, B4GALT6, BACE2, BAIAP3, BCAM, BCAS1, BCL11A, BCL2, BCL2L14, BEAN1, BEX1, BEX2,
BHLHE40, BMAL2, BMERB1, BMPR1B, BNC1, BSN, BTG2, BTG3, C1QTNF3, C1QTNF7, C4A, C4B, C4B_2, C5AR2, CA12, CA2, CACHD1, CACNA1D, CACNA1F, CACNA1G, CACNA1H, CACNG4, CACNG8, CADM2, CADPS,
CALB2, CAMK2B, CAPN13, CAPN6, CAPN8, CAPN9, CASC3, CASKIN1, CATSPERB, CBFA2T3, CCDC125, CCDC170, CCDC40, CCDC74A, CCDC74B, CCL18, CCL3, CCL3L1, CCL3L3, CCN5, CCNE1, CD109, CD177, CD300E, CD33,
CD82, CDC123, CDC20, CDC42EP1, CDC6, CDCA2, CDCA7, CDH13, CDH3, CDK12, CDK18, CDK6, CDKN2A, CDKN2B, CEACAM1, CEACAM5, CEACAM6, CEACAM7, CECR2, CELF4, CELF6, CELSR1, CELSR3, CENPW, CES4A,
CFAP43, CFAP46, CFAP47, CFAP57, CFAP70, CGAS, CHAD, CHI3L1, CHODL, CHRD, CHRM3, CHST3, CHST5, CHST6, CHST9, CIB2, CISD3, CISH, CLCN4, CLDN1, CLDN23, CLDN4, CLDN8, CLEC10A, CLEC3A,
CLIC6, CLSTN2, CMAS, CMBL, CNTN3, COBL, COL11A2, COL22A1, COL25A1, COL27A1, COL2A1, COL9A3, COLGALT2, COLQ, CORO6, COX6C, CPA3, CPA4, CPB1, CPE, CPLX1, CRAT, CRIP1, CRISPLD1, CRYAB,
CSMD3, CSTB, CTNND2, CTPS2, CTSL, CTSV, CTTNBP2, CUEDC1, CWC25, CX3CL1, CXADR, CXCL14, CXCL16, CXXC5, CYB5A, CYB5R2, CYP19A1, CYP21A1P, CYP21A2, CYP27A1, CYP2J2, CYP39A1, CYP4B1, CYP4X1, CYP8B1,
DACH1, DCHS2, DCPH1, DEGS2, DEPTOR, DGAT2, DHRS2, DIO2, DIPK2A, DLEU7, DLG5, DLGAP1, DNAAF1, DNAAF3, DNAH11, DNAH2, DNAJC12, DNAJC18, DNAJC6, DNALI1, DOC2A, DOC2B, DOK7, DPH6, DRC3,
DSC2, DSC3, DSG2, DSG3, DSP, DUSP1, DUSP4, EBF4, ECHDC1, ECHDC3, EDARADD, EDN1, EEF1A2, EFCAB11, EFCAB12, EFCAB6, EFCC1, EFNA5, EGFR, EGR1, EGR3, ELAPOR1, ELF5, ELOVL2, EMX1,
EN1, ENPP1, EPHA3, EPHB1, EPHB3, EPN3, ERBB2, ERBB4, EREG, ESR1, EVL, EXTL1, F13A1, F7, FABP5, FABP5P3, FAM124A, FAM135B, FAM171A1, FAM171B, FAM184A, FAM184B, FAM234B, FAM237B, FAM47E,
FAM47E-STBD1, FAXC, FBN2, FBP1, FBXL20, FBXL7, FBXO15, FBXO27, FBXO32, FER1L5, FERMT1, FGB, FGD3, FGFR1, FGFR4, FGG, FIBCD1, FIGN, FOSB, FOXA1, FOXC1, FOXL1, FOXQ1, FRMD3, FRMD4A,
FRMPD2, FRMPD2B, FRMPD3, FRS2, FSCN1, FSIP1, FSTL4, FZD7, FZD8, GABBR2, GABRB2, GABRE, GABRP, GADD45B, GALNT10, GALNT12, GALNT13, GALNT15, GALNT16, GALNT3, GALNT6, GAMT, GATA2, GATA3, GCNT2,
GDF15, GFOD1, GFRA1, GHR, GLDN, GLIPR2, GLRA3, GNAI1, GPAT3, GPC3, GPR161, GPR26, GPR37, GPR63, GPRC5A, GPRC5B, GPRC5C, GPRIN2, GPX7, GRB7, GREB1, GREB1L, GREM2, GRIK3, GRIN1,
GRIN2A, GRIN2B, GRM4, GRM6, GRPR, GSDMC, GSTP1, H1-1, HACD1, HAPLN3, HCAR1, HDC, HGD, HID1, HMCN2, HMGA1, HMGCS2, HORMAD1, HOXB2, HOXB3, HOXB4, HOXB5, HOXB6, HOXC4, HOXC5,
HOXC6, HOXC8, HOXC9, HOXD3, HOXD8, HOXD9, HPGDS, HPX, HR, HSPA14, HSPA2, HSPB8, HUNK, ID4, IER3, IGDCC3, IGF2BP2, IGF2BP3, IGFBP4, IGFBP5, IGSF1, IL17RE, IL20, IL27RA, IL33R,
IL34, IL6ST, IMPA2, INPP4B, INPP5J, INSYN1, IQCJ-SCHIP1, IRF6, IRS1, IRX5, ITGA6, ITGB4, ITGB8, ITIH6, ITPK1, ITPRID1, IYD, JPH2, JRKL, KANK4, KCNC2, KCNE4, KCNH1, KCNJ11, KCNJ3,
KCNK15, KCNK5, KCNK6, KCNMA1, KCNN4, KCNQ4, KCTD14, KDM4B, KHDC1, KHDC1L, KHDRBS3, KIAA0825, KIAA1549L, KIF12, KIF9, KIFC3, KIT, KITLG, KLF5, KLHDC7A, KLK5, KLK7, KLRC1, KLRC4, KRT14,
KRT16, KRT23, KRT5, KRT6A, KRT6B, KRT6C, KRT7, KRT81, KRTCAP3, L1CAM, L3MBTL4, LAMB3, LAMC2, LAMP3, LANCL2, LANCL3, LARGE1, LARGE2, LASP1, LBR, LCN2, LETM2, LGALSL, LGR5, LILRA1,
LILRA2, LILRA3, LILRA4, LILRA6, LILRB1, LILRB2, LILRB5, LIN7A, LIPG, LMO3, LMX1B, LONRF2, LPIN1, LPL, LRATD2, LRGUK, LRRC17, LRRC49, LRRC8B, LRRC8C, LRRN4CL, LUZP2, LY6D, LYN, LYNX1,
LYNX1-SLURP2, LYPD3, LYPD5, LYPD6, LZTS3, MAB21L1, MAGED2, MAGI2, MANSC1, MAP2, MAP3K21, MAPT, MCCC1, MCCC2, MCTP2, MED1, MED24, MEIS3, MEIS3P1, MEIS3P2, MELK, MELTF, MET, METTL8, MFGE8,
MGAM2, MGAT4C, MGLL, MGST1, MICALL1, MIEN1, MISP, MISP3, MKX, MLPH, MMP17, MMP7, MMRN1, MNMIP1, MOB3B, MOCOS, MORN3, MPP2, MPP7, MPV17L, MPZL2, MROH6, MRPL27, MRPL45, MRPS17,
MRPS30, MS4A2, MSI2, MSL1, MSLN, MSX2, MUC15, MUC16, MYB, MYH2, MYLK4, MYO15B, MYRIP, NAGS, NALF1, NAT1, NAT2, NAV3, NBEA, NCAM2, NCCRP1, NCMAP, NDNF, NDRG2, NECTIN4,
NEGR1, NEK10, NEK8, NES, NEUROD2, NFIB, NHERF1, NKAIN1, NKD2, NME3, NOS1AP, NOVA1, NOXRED1, NPAS2, NPDC1, NPR3, NR1D1, NR2E3, NR2F1, NR4A1, NR4A3, NRCAM, NRK, NRXN3, NTN4,
NUDT8, NWD1, NXNL2, NXPH3, OAZ3, OGN, OMD, OPLAH, OR13G1, OR2A4, OR2A7, ORMDL3, OSR2, OVGP1, PADI2, PAK3, PALM, PAN2, PAPSS1, PARM1, PCDH10, PCDH19, PCGF2, PCP4L1, PDE11A,
PDE9A, PDXK, PDZD4, PDZK1IP1, PEG3, PELI1, PERP, PEX11A, PFKP, PGAP3, PGBD5, PGM1, PGM5, PGR, PHF12, PHF21B, PHGDH, PIEZO2, PIK3C2G, PIP4K2B, PKIA, PKP1, PKP2, PLB1, PLBD1,
PLCG2, PLCH1, PLCL1, PLD1, PLEKHB1, PLEKHD1, PLEKHF2, PLEKHG1, PLEKHG6, PLIN1, PLIN5, PLP1, PLPPR4, PLXNA2, PM20D2, POLN, PPARA, PPARGC1A, PPP1CB, PPP1R14C, PREX1, PRKX, PRKY, PROB1, PROM1,
PROX1, PROX2, PRR15, PRR15L, PRRG1, PRRG3, PRSS12, PRSS16, PRSS23, PSAT1, PSG1, PSG3, PSG4, PSG6, PSG7, PSG8, PSG9, PSMD3, PTCHD1, PTCHD4, PTGER3, PTGFR, PTN, PTPN14, PTPRT,
PWWP3B, RAB27B, RAB30, RAB39A, RAB7B, RABEP1, RAD51C, RAPGEF5, RAPGEFL1, RARA, RARRES1, RASAL1, RASD2, RASEF, RASGEF1A, RBM24, RBM38, RBP7, RDH10, REEP1, REEP6, REPS2, RET, RFX8, RGMA,
RGS11, RGS22, RHBDL2, RHOB, RHOV, RIBC1, RIC3, RIMS3, RIMS4, RIPK4, RMND1, RNASE1, RND1, RNF182, RNF212, ROPN1, ROPN1B, ROR1, RORB, RPH3AL, RPL19, RPL23, RPP40, RRP1, RSPH1,
RSPO3, RSU1, RTN1, S100A1, S100A11, S100A6, SAA1, SAA2, SACK1B, SACK1E, SAMD11, SARM1, SCARA3, SCD, SCGB2A1, SCGB2A2, SCIN, SCN2A, SCN3A, SCN7A, SCNN1A, SCNN1B, SCPEP1, SCUBE1, SCUBE2,
SDC1, SDR42E1, SEMA3A, SEMA3B, SEMA3C, SEMA6B, SEMA6D, SEPTIN3, SERPINA1, SERPINA9, SERPINB5, SERPINE2, SETBP1, SEZ6L, SEZ6L2, SFN, SFRP1, SFRP4, SFT2D2, SH3BGRL, SHANK2, SHC4, SHROOM1, SIDT1, SIGLEC6,
SLC12A2, SLC15A1, SLC16A1, SLC16A6, SLC18A2, SLC1A2, SLC22A17, SLC25A18, SLC25A37, SLC25A48, SLC26A1, SLC26A2, SLC28A3, SLC2A12, SLC34A2, SLC35F2, SLC39A6, SLC40A1, SLC43A3, SLC44A2, SLC44A3, SLC44A4, SLC45A3, SLC46A1, SLC4A11,
SLC4A8, SLC5A1, SLC5A6, SLC60A1, SLC6A11, SLC6A14, SLC6A4, SLC6A9, SLC7A2, SLC7A8, SLC9C1, SLCO4C1, SLITRK5, SLITRK6, SLPI, SMOC1, SMOC2, SNPH, SORBS2, SORD, SOSTDC1, SOWAHA, SOX10, SOX6, SOX9,
SPATA20, SPATA24, SPATA46, SPDEF, SPEF2, SPIB, SPTBN4, SPX, SRARP, SRCIN1, SRRM3, SSTR2, ST18, ST3GAL6, ST6GALNAC5, ST8SIA1, ST8SIA6, STAC, STARD10, STARD3, STC2, STEAP3, STK32B, STK38L, STMND1,
STON2, STOX2, STRC, STRCP1, STYK1, SULT1A1, SULT1A2, SULT1A3, SULT1A4, SULT1C2, SUSD2, SUSD3, SYAP1, SYBU, SYNM, SYNPO2, SYT1, SYT17, SYT9, SYTL2, SYTL4, SYTL5, TACSTD2, TANK, TBC1D30,
TBC1D9, TBX19, TBX3, TCAP, TCEAL1, TCEAL3, TCEAL5, TCF7L1, TCIM, TDRD9, TFF1, TFF3, TGFA, TGFB2, THBS4, THRA, THRSP, THSD4, THSD7B, TINAGL1, TIPE3, TLR1, TLR6, TM4SF1, TMC5,
TMCC2, TMEM101, TMEM108, TMEM123, TMEM139, TMEM150C, TMEM158, TMEM200C, TMEM229B, TMEM232, TMEM38A, TMEM97, TMOD1, TMPRSS13, TMPRSS2, TMPRSS3, TMPRSS6, TNFRSF21, TNNT1, TNXA, TNXB, TOB1, TOX3, TP53BP2, TP53INP1,
TPBG, TPO, TPPP3, TPRG1, TPSAB1, TPSB2, TPSG1, TRIM2, TRIM29, TRIM3, TRIM47, TRIM58, TRPM6, TRPV4, TSPAN2, TSPO, TSPYL5, TTC22, TTC23L, TTC39A, TTC39B, TTC6, TTLL4, TTLL9, TTYH1,
TUB, TWIST1, UBASH3B, UBE2QL1, UBXN10, UCHL1, UGDH, UGT2B10, UGT2B11, UGT2B15, UGT2B17, UGT2B28, UGT2B4, UGT2B7, UGT8, ULBP1, ULBP2, ULBP3, UNC13D, UQCRH, UQCRHL, VANGL2, VASH2, VAV3, VGLL1,
VMA12, VSNL1, VSTM2A, WDR72, WIPF2, WIPF3, WNK2, WNK3, WNK4, WNT5B, WT1, WWP1, XBP1, XIRP1, XK, XYLT2, YBX1, ZBTB16, ZBTB42, ZDHHC11, ZDHHC11B, ZFP36, ZG16B, ZIC1, ZIC4,
ZMAT4, ZMYND10, ZNF136, ZNF280B, ZNF333, ZNF454, ZNF469, ZNF486, ZNF506, ZNF652, ZNF679, ZNF703, ZNF722, ZNF735, ZSWIM5
